synaptic membrane (GO:0097060)
Mus musculus, miEAA, GO Annotations indirect mature

microRNAs (113):
mmu-let-7b-5p, mmu-miR-101a-3p, mmu-miR-101b-3p, mmu-miR-10a-5p, mmu-miR-10b-5p, mmu-miR-1187, mmu-miR-1190, mmu-miR-1192, mmu-miR-1195, mmu-miR-1198-5p, mmu-miR-124-3p, mmu-miR-129-5p, mmu-miR-136-5p, mmu-miR-141-3p, mmu-miR-144-3p, mmu-miR-148a-3p, mmu-miR-148b-3p, mmu-miR-149-5p, mmu-miR-152-3p, mmu-miR-15a-5p, mmu-miR-17-5p, mmu-miR-181a-5p, mmu-miR-184-3p, mmu-miR-1894-5p, mmu-miR-190a-5p,
mmu-miR-1943-5p, mmu-miR-1958, mmu-miR-1960, mmu-miR-19b-3p, mmu-miR-1b-5p, mmu-miR-200a-3p, mmu-miR-204-5p, mmu-miR-208a-5p, mmu-miR-216a-5p, mmu-miR-216b-5p, mmu-miR-218-5p, mmu-miR-223-3p, mmu-miR-24-3p, mmu-miR-26a-5p, mmu-miR-297a-5p, mmu-miR-297b-3p, mmu-miR-297b-5p, mmu-miR-297c-5p, mmu-miR-301b-3p, mmu-miR-3072-3p, mmu-miR-3089-5p, mmu-miR-3095-5p, mmu-miR-30a-5p, mmu-miR-30b-5p, mmu-miR-30c-5p,
mmu-miR-30d-5p, mmu-miR-30e-5p, mmu-miR-324-3p, mmu-miR-329-3p, mmu-miR-339-5p, mmu-miR-340-5p, mmu-miR-342-3p, mmu-miR-3473c, mmu-miR-34b-5p, mmu-miR-362-3p, mmu-miR-362-5p, mmu-miR-377-3p, mmu-miR-384-5p, mmu-miR-3967, mmu-miR-425-5p, mmu-miR-431-5p, mmu-miR-466a-3p, mmu-miR-466a-5p, mmu-miR-466b-3p, mmu-miR-466c-3p, mmu-miR-466d-3p, mmu-miR-466d-5p, mmu-miR-466e-3p, mmu-miR-466e-5p, mmu-miR-466f-3p,
mmu-miR-466h-3p, mmu-miR-466i-3p, mmu-miR-466i-5p, mmu-miR-466k, mmu-miR-466l-3p, mmu-miR-466l-5p, mmu-miR-466m-3p, mmu-miR-466n-5p, mmu-miR-466o-3p, mmu-miR-466p-3p, mmu-miR-466p-5p, mmu-miR-467g, mmu-miR-495-3p, mmu-miR-5101, mmu-miR-511-3p, mmu-miR-5119, mmu-miR-5121, mmu-miR-5125, mmu-miR-539-5p, mmu-miR-541-5p, mmu-miR-546, mmu-miR-653-5p, mmu-miR-665-3p, mmu-miR-669d-5p, mmu-miR-669e-5p,
mmu-miR-677-5p, mmu-miR-693-3p, mmu-miR-706, mmu-miR-709, mmu-miR-713, mmu-miR-742-3p, mmu-miR-743b-5p, mmu-miR-758-3p, mmu-miR-760-5p, mmu-miR-7b-5p, mmu-miR-804, mmu-miR-883a-5p, mmu-miR-9-5p
